# GO0006289 nucleotide excision repair

Organism: Homo sapiens
Source: miEAA, miRWalk GO mature

microRNAs (102):
- hsa-miR-497-5p
- hsa-miR-331-3p
- hsa-miR-15b-5p
- hsa-miR-221-3p
- hsa-miR-605-5p
- hsa-miR-30d-5p
- hsa-miR-1-3p
- hsa-miR-378a-5p
- hsa-miR-146a-5p
- hsa-miR-1285-3p
- hsa-miR-1180-3p
- hsa-miR-99a-3p
- hsa-miR-125b-5p
- hsa-miR-423-3p
- hsa-miR-128-3p
- hsa-miR-130b-3p
- hsa-miR-192-5p
- hsa-miR-380-5p
- hsa-miR-608
- hsa-miR-100-5p
- hsa-miR-122-5p
- hsa-miR-1226-3p
- hsa-miR-98-5p
- hsa-miR-940
- hsa-miR-24-3p
- hsa-miR-26a-5p
- hsa-miR-328-3p
- hsa-miR-130b-5p
- hsa-miR-33a-5p
- hsa-miR-521
- hsa-miR-16-5p
- hsa-miR-26b-5p
- hsa-miR-150-5p
- hsa-miR-30c-5p
- hsa-let-7e-5p
- hsa-miR-125a-5p
- hsa-miR-29c-3p
- hsa-miR-20a-5p
- hsa-miR-196a-5p
- hsa-miR-222-3p
- hsa-miR-744-5p
- hsa-miR-652-3p
- hsa-miR-10a-5p
- hsa-miR-214-3p
- hsa-miR-93-5p
- hsa-miR-1229-3p
- hsa-miR-1268a
- hsa-miR-92b-3p
- hsa-miR-215-5p
- hsa-let-7d-5p
- hsa-miR-132-3p
- hsa-miR-615-3p
- hsa-miR-32-5p
- hsa-miR-155-5p
- hsa-miR-1245a
- hsa-miR-17-3p
- hsa-miR-1301-3p
- hsa-miR-455-3p
- hsa-miR-10b-5p
- hsa-miR-484
- hsa-miR-324-3p
- hsa-let-7b-5p
- hsa-miR-124-3p
- hsa-miR-485-5p
- hsa-miR-31-5p
- hsa-miR-15a-5p
- hsa-miR-612
- hsa-miR-149-5p
- hsa-miR-3200-3p
- hsa-miR-340-5p
- hsa-miR-421
- hsa-miR-197-3p
- hsa-miR-503-5p
- hsa-miR-324-5p
- hsa-miR-29a-3p
- hsa-miR-92a-3p
- hsa-miR-103a-3p
- hsa-miR-27a-3p
- hsa-miR-320a-3p
- hsa-miR-373-3p
- hsa-miR-30a-5p
- hsa-miR-106a-5p
- hsa-miR-296-3p
- hsa-miR-34a-5p
- hsa-miR-25-3p
- hsa-miR-210-3p
- hsa-miR-335-5p
- hsa-miR-19b-3p
- hsa-miR-504-5p
- hsa-miR-339-5p
- hsa-miR-186-5p
- hsa-miR-342-3p
- hsa-miR-17-5p
- hsa-miR-106b-5p
- hsa-miR-1296-5p
- hsa-miR-941
- hsa-miR-454-3p
- hsa-miR-193b-3p
- hsa-miR-18a-5p
- hsa-miR-99a-5p
- hsa-miR-1260b
- hsa-miR-7-5p
